PMC6044369-oncotarget-09-29162-s002.xlsx-TableS5A MYC Target FPKM-Table S5A FPKM Values Of MYC Target Genes Related To Figure 5A MYC
Homo sapiens, Enrichr library Rummagene transcription factors

Study: PMC6044369
Set type: gene sets mined from supplementary tables of open-access papers
Resource: https://rummagene.com/

Genes (124):
- OGG1 (8-oxoguanine DNA glycosylase)
- MKLN1 (muskelin 1)
- SRSF7 (serine and arginine rich splicing factor 7)
- BCKDHB (branched chain keto acid dehydrogenase E1 subunit beta)
- DDX18 (DEAD-box helicase 18)
- PRKAG1 (protein kinase AMP-activated non-catalytic subunit gamma 1)
- ARPP19 (cAMP regulated phosphoprotein 19)
- POLE (DNA polymerase epsilon, catalytic subunit)
- GTSE1 (G2 and S-phase expressed 1)
- AURKB (aurora kinase B)
- NUP54 (nucleoporin 54)
- NDUFB3 (NADH:ubiquinone oxidoreductase subunit B3)
- TSEN34 (tRNA splicing endonuclease subunit 34)
- GABARAP (GABA type A receptor-associated protein)
- KPNA3 (karyopherin subunit alpha 3)
- FLAD1 (flavin adenine dinucleotide synthetase 1)
- CD164 (CD164 molecule)
- CUTA (cutA divalent cation tolerance homolog)
- AHCTF1 (AT-hook containing transcription factor 1)
- RAB11A (RAB11A, member RAS oncogene family)
- SMC6 (structural maintenance of chromosomes 6)
- RXYLT1 (ribitol xylosyltransferase 1)
- MBD3 (methyl-CpG binding domain protein 3)
- ASAH1 (N-acylsphingosine amidohydrolase 1)
- UBE2K (ubiquitin conjugating enzyme E2 K)
- NSUN5 (NOP2/Sun RNA methyltransferase 5)
- ACADM (acyl-CoA dehydrogenase medium chain)
- LYAR (Ly1 antibody reactive)
- CEPT1 (choline/ethanolamine phosphotransferase 1)
- MAPRE1 (microtubule associated protein RP/EB family member 1)
- DTL (denticleless E3 ubiquitin protein ligase adapter)
- ATAD2 (ATPase family AAA domain containing 2)
- CSDE1 (cold shock domain containing E1)
- ATP23 (ATP23 metallopeptidase and ATP synthase assembly factor homolog)
- CALM2 (calmodulin 2)
- PCMT1 (protein-L-isoaspartate (D-aspartate) O-methyltransferase)
- PMPCB (peptidase, mitochondrial processing subunit beta)
- RAB3A (RAB3A, member RAS oncogene family)
- MUTYH (mutY DNA glycosylase)
- DYNC2I2 (dynein 2 intermediate chain 2)
- FXR1 (FMR1 autosomal homolog 1)
- NDUFS1 (NADH:ubiquinone oxidoreductase core subunit S1)
- STX7 (syntaxin 7)
- ASXL1 (ASXL transcriptional regulator 1)
- TIMELESS (timeless circadian regulator)
- BRIX1 (biogenesis of ribosomes BRX1)
- POLR1G (RNA polymerase I subunit G)
- CCHCR1 (coiled-coil alpha-helical rod protein 1)
- RAB1A (RAB1A, member RAS oncogene family)
- ZBTB48 (zinc finger and BTB domain containing 48)
- FKBP2 (FKBP prolyl isomerase 2)
- CREBL2 (cAMP responsive element binding protein like 2)
- CAD (carbamoyl-phosphate synthetase 2, aspartate transcarbamylase, and dihydroorotase)
- PPFIA1 (PPFI scaffold protein A1)
- WDR62 (WD repeat domain 62)
- POP1 (POP1 ribonuclease P/MRP subunit)
- RAB3GAP2 (RAB3 GTPase activating non-catalytic protein subunit 2)
- UPRT (uracil phosphoribosyltransferase homolog)
- TXNRD2 (thioredoxin reductase 2)
- UBL3 (ubiquitin like 3)
- NSUN5P2 (NSUN5 pseudogene 2)
- GEN1 (GEN1 structure-specific endonuclease)
- CASP9 (caspase 9)
- TOR3A (torsin family 3 member A)
- SQSTM1 (sequestosome 1)
- THAP12 (THAP domain containing 12)
- ANAPC5 (anaphase promoting complex subunit 5)
- RAD54L (RAD54 like)
- MAT2B (methionine adenosyltransferase 2 non-catalytic beta subunit)
- SHMT2 (serine hydroxymethyltransferase 2)
- ZBTB38 (zinc finger and BTB domain containing 38)
- AZIN1 (antizyme inhibitor 1)
- PDK3 (pyruvate dehydrogenase kinase 3)
- PPP1CB (protein phosphatase 1 catalytic subunit beta)
- CDKL3 (cyclin dependent kinase like 3)
- MAP4K5 (mitogen-activated protein kinase kinase kinase kinase 5)
- MIS18BP1 (MIS18 binding protein 1)
- FANCA (FA complementation group A)
- PABPN1 (poly(A) binding protein nuclear 1)
- MCCC2 (methylcrotonyl-CoA carboxylase subunit 2)
- LAMP1 (lysosome associated membrane protein 1)
- CRADD (CARD and death domain containing adaptor protein)
- TUSC2 (tumor suppressor 2, mitochondrial calcium regulator)
- PEX3 (peroxisomal biogenesis factor 3)
- RAB8A (RAB8A, member RAS oncogene family)
- DHX37 (DEAH-box helicase 37)
- DDX21 (DExD-box helicase 21)
- TRAFD1 (TRAF-type zinc finger domain containing 1)
- BCL11B (BCL11 transcription factor B)
- ATP6V1D (ATPase H+ transporting V1 subunit D)
- MRPL19 (mitochondrial ribosomal protein L19)
- MUS81 (MUS81 structure-specific endonuclease subunit)
- GSK3B (glycogen synthase kinase 3 beta)
- VAPA (VAMP associated protein A)
- LANCL1 (LanC like glutathione S-transferase 1)
- CCNC (cyclin C)
- ANLN (anillin, actin binding protein)
- UQCR10 (ubiquinol-cytochrome c reductase, complex III subunit X)
- NBEAL2 (neurobeachin like 2)
- DHX58 (DExH-box helicase 58)
- GNS (glucosamine (N-acetyl)-6-sulfatase)
- PDPK2P (3-phosphoinositide dependent protein kinase 2, pseudogene)
- PDCD10 (programmed cell death 10)
- UBXN1 (UBX domain protein 1)
- TCF12 (transcription factor 12)
- TRMT1 (tRNA methyltransferase 1)
- AQR (aquarius intron-binding spliceosomal factor)
- LATS1 (large tumor suppressor kinase 1)
- PDPK1 (3-phosphoinositide dependent protein kinase 1)
- FECH (ferrochelatase)
- POLR3K (RNA polymerase III subunit K)
- SH3GL2 (SH3 domain containing GRB2 like 2, endophilin A1)
- USP4 (ubiquitin specific peptidase 4)
- CDC6 (cell division cycle 6)
- EXOSC2 (exosome component 2)
- SMC2 (structural maintenance of chromosomes 2)
- NBR1 (NBR1 autophagy cargo receptor)
- SNRNP70 (small nuclear ribonucleoprotein U1 subunit 70)
- RABGEF1 (RAB guanine nucleotide exchange factor 1)
- PIAS1 (protein inhibitor of activated STAT 1)
- GOLPH3 (golgi phosphoprotein 3)
- EIF5B (eukaryotic translation initiation factor 5B)
- ACHE (acetylcholinesterase (Yt blood group))
- ARL1 (ARF like GTPase 1)
